ZEB2 (zinc finger E-box binding homeobox 2)
Homo sapiens, DoRothEA

Confidence scale: A (highest, curated) to E (lowest, predicted from motifs or co-expression)

Confidence C, negative mode of regulation (52):
PRKCB QTMAN ST3GAL2 TBC1D5 CPED1 ZFPM2 LIMS1 SPTBN1 QKI MEOX2 DENND1A SUSD1 ASAP1 MAP4 RELN PICALM NFIA EPB41L2 LTBP1 CREG1 FYN HIP1 CDH1 SCN9A PIK3CG
SOX6 ACVR1 MBNL1 RAB31 FNDC3B ARHGEF2 UTRN TBL1XR1 PRKAR2B LTBP4 MEF2C TCF4 ADGRB3 ANXA4 RAB8B CREB3L2 IKZF1 ITPR1 PIP4K2A GAB2 DOCK11 LHFPL2 SGMS1 SERTAD2 ATP2B4
DMXL2 NSMAF

Confidence C, positive mode of regulation (1):
VIM
